Organism: Homo sapiens
Source: Harmonizome dataset PFOCR Pathway Figure Associations 2024
Set type: pathway
Association: protein-pathway associations extracted from figures in published literature
Measurement: association by literature curation

Genes (19):
TLE2 APC FOSL1 TLE1 UCHL3 LEF1 MYC DVL1 WIF1 ITCH CCND2 CCND3 BCL9 GSK3B DVL2 PPP2CA JUN CCND1 CTNNB1

Gene list: PMC10517567__F8
Activation of CTNNB1 by deubiquitinase UCHL3-mediated stabilization facilitates bladder cancer progression (Pathway Figure Optical Character Recognition, )
Study: PMC10517567
Link: https://pfocr.wikipathways.org/figures/PMC10517567__F8.html
